West Nile virus lineage 2 excised_polyprotein 1..2273 (gene: flavivirus polyprotein)
Homo sapiens, Enrichr library Virus-Host PPI P-HIPSTer 2020

Set type: human proteins that interact, or are predicted to interact, with a virus or viral protein
Resource: http://phipster.org/

Genes (127):
- HSPA8 (heat shock protein family A (Hsp70) member 8)
- DDX3X (DEAD-box helicase 3 X-linked)
- KLK10 (kallikrein related peptidase 10)
- TTC9B (tetratricopeptide repeat domain 9B)
- SUMO2 (small ubiquitin like modifier 2)
- VCP (valosin containing protein)
- TFPI2 (tissue factor pathway inhibitor 2)
- YWHAG (tyrosine 3-monooxygenase/tryptophan 5-monooxygenase activation protein gamma)
- KIR3DS1 (killer cell immunoglobulin like receptor, three Ig domains and short cytoplasmic tail 1)
- SPTAN1 (spectrin alpha, non-erythrocytic 1)
- SPINT3 (serine peptidase inhibitor, Kunitz type 3)
- VCAM1 (vascular cell adhesion molecule 1)
- UBC (ubiquitin C)
- LILRB2 (leukocyte immunoglobulin like receptor B2)
- SRC (SRC proto-oncogene, non-receptor tyrosine kinase)
- HSPA5 (heat shock protein family A (Hsp70) member 5)
- WFDC8 (WAP four-disulfide core domain 8)
- WFIKKN2 (WAP, follistatin/kazal, immunoglobulin, kunitz and netrin domain containing 2)
- EPPIN (epididymal peptidase inhibitor)
- H2BC21 (H2B clustered histone 21)
- CUL1 (cullin 1)
- COL6A3 (collagen type VI alpha 3 chain)
- LILRB1 (leukocyte immunoglobulin like receptor B1)
- MPZL3 (myelin protein zero like 3)
- CWC22 (CWC22 spliceosome associated protein)
- TFPI (tissue factor pathway inhibitor)
- JAML (junction adhesion molecule like)
- ARF6 (ARF GTPase 6)
- NDUFA9 (NADH:ubiquinone oxidoreductase subunit A9)
- ACTA1 (actin alpha 1, skeletal muscle)
- XIAP (X-linked inhibitor of apoptosis)
- APP (amyloid beta precursor protein)
- PRSS45P (serine protease 45, pseudogene)
- SFN (stratifin)
- ATM (ATM serine/threonine kinase)
- GRB2 (growth factor receptor bound protein 2)
- SNX1 (sorting nexin 1)
- GIT2 (GIT ArfGAP 2)
- ESR1 (estrogen receptor 1)
- FN1 (fibronectin 1)
- ARL6 (ARF like GTPase 6)
- BAG3 (BAG cochaperone 3)
- EGFR (epidermal growth factor receptor)
- HSP90AB1 (heat shock protein 90 alpha family class B member 1)
- ANKRD28 (ankyrin repeat domain 28)
- ASAP1 (ArfGAP with SH3 domain, ankyrin repeat and PH domain 1)
- WFIKKN1 (WAP, follistatin/kazal, immunoglobulin, kunitz and netrin domain containing 1)
- BIRC3 (baculoviral IAP repeat containing 3)
- YWHAQ (tyrosine 3-monooxygenase/tryptophan 5-monooxygenase activation protein theta)
- TMPRSS7 (transmembrane serine protease 7)
- MAGOH (mago homolog, exon junction complex subunit)
- ITGA4 (integrin subunit alpha 4)
- PHACTR1 (phosphatase and actin regulator 1)
- GRK2 (G protein-coupled receptor kinase 2)
- GSK3B (glycogen synthase kinase 3 beta)
- CDKN2A (cyclin dependent kinase inhibitor 2A)
- TAP1 (transporter 1, ATP binding cassette subfamily B member)
- NOTCH2 (notch receptor 2)
- B2M (beta-2-microglobulin)
- YWHAE (tyrosine 3-monooxygenase/tryptophan 5-monooxygenase activation protein epsilon)
- MSN (moesin)
- NR0B2 (nuclear receptor subfamily 0 group B member 2)
- COL28A1 (collagen type XXVIII alpha 1 chain)
- CDK2 (cyclin dependent kinase 2)
- MXRA8 (matrix remodeling associated 8)
- NCOR1 (nuclear receptor corepressor 1)
- AP2A1 (adaptor related protein complex 2 subunit alpha 1)
- KLK4 (kallikrein related peptidase 4)
- SQSTM1 (sequestosome 1)
- RPL13 (ribosomal protein L13)
- EZR (ezrin)
- YWHAZ (tyrosine 3-monooxygenase/tryptophan 5-monooxygenase activation protein zeta)
- PAICS (phosphoribosylaminoimidazole carboxylase and phosphoribosylaminoimidazolesuccinocarboxamide synthase)
- ING2 (inhibitor of growth family member 2)
- CSNK2A1 (casein kinase 2 alpha 1)
- CTLA4 (cytotoxic T-lymphocyte associated protein 4)
- PAPLN (papilin, proteoglycan like sulfated glycoprotein)
- STAT1 (signal transducer and activator of transcription 1)
- AIPL1 (AIP like 1 HSP90 co-chaperone)
- TRGV3 (T cell receptor gamma variable 3)
- ACTB (actin beta)
- PSME3 (proteasome activator subunit 3)
- STK25 (serine/threonine kinase 25)
- ANXA11 (annexin A11)
- ASB8 (ankyrin repeat and SOCS box containing 8)
- GRIN3A (glutamate ionotropic receptor NMDA type subunit 3A)
- CD8A (CD8 subunit alpha)
- STAT3 (signal transducer and activator of transcription 3)
- CTNNB1 (catenin beta 1)
- RAD23B (RAD23 nucleotide excision repair protein B)
- APLP2 (amyloid beta precursor like protein 2)
- NFKB1 (nuclear factor kappa B subunit 1)
- TRIB3 (tribbles pseudokinase 3)
- SMAD3 (SMAD family member 3)
- ANXA2 (annexin A2)
- AMBP (alpha-1-microglobulin/bikunin precursor)
- EP300 (EP300 lysine acetyltransferase)
- PIK3R1 (phosphoinositide-3-kinase regulatory subunit 1)
- UBD (ubiquitin like modifier D)
- HSP90AA1 (heat shock protein 90 alpha family class A member 1)
- BRCA1 (BRCA1 DNA repair associated)
- IGSF8 (immunoglobulin superfamily member 8)
- SPINT2 (serine peptidase inhibitor, Kunitz type 2)
- MAEL (maelstrom spermatogenic transposon silencer)
- RFXANK (regulatory factor X associated ankyrin containing protein)
- EPS15 (epidermal growth factor receptor pathway substrate 15)
- ILK (integrin linked kinase)
- YWHAH (tyrosine 3-monooxygenase/tryptophan 5-monooxygenase activation protein eta)
- BIRC2 (baculoviral IAP repeat containing 2)
- TRIM28 (tripartite motif containing 28)
- VARS1 (valyl-tRNA synthetase 1)
- CD4 (CD4 molecule)
- PILRB (paired immunoglobin like type 2 receptor beta)
- SPINT4 (serine peptidase inhibitor, Kunitz type 4)
- TNFRSF1A (TNF receptor superfamily member 1A)
- ARRB2 (arrestin beta 2)
- COL7A1 (collagen type VII alpha 1 chain)
- SPINT1 (serine peptidase inhibitor, Kunitz type 1)
- YWHAB (tyrosine 3-monooxygenase/tryptophan 5-monooxygenase activation protein beta)
- CUL3 (cullin 3)
- MPZL2 (myelin protein zero like 2)
- HSPA4 (heat shock protein family A (Hsp70) member 4)
- ANXA7 (annexin A7)
- ARHGEF4 (Rho guanine nucleotide exchange factor 4)
- SMARCA5 (SNF2 related chromatin remodeling ATPase 5)
- ANKRD52 (ankyrin repeat domain 52)
- PLEC (plectin)
